TG(18:1(11Z)/14:1(9Z)/20:2n6)
Homo sapiens, Harmonizome dataset HMDB Metabolites of Enzymes

Link: http://www.hmdb.ca/metabolites/HMDB49227
Set type: metabolite
Association: protein-metabolite associations by manual literature curation
Measurement: association by literature curation

Genes (34):
PNLIPRP2, P4HB, CD36, LPL, MOGAT1, LIPE, PNLIP, CES1, MTTP, APOA1, CETP, LIPG, PLB1, APOA5, MGLL, APOA4, APOE, CPT2, CEL, CPT1B, PNPLA3, LIPA, APOC3, PNLIPRP1, LIPF,
PNPLA4, APOB, SLC27A1, DGAT2, DGAT1, LIPC, CPT1A, MOGAT3, MOGAT2
